# PD125596

Organism: Homo sapiens
Source: Probes & Drugs

Targets (5):
- ALOX5 (arachidonate 5-lipoxygenase): biochemical pActivity 5.52; cellular pActivity 4.55
- PREP (prolyl endopeptidase): biochemical pActivity 4.44
- PTGES (prostaglandin E synthase): biochemical pActivity 5.0; cellular pActivity 5.52
- PTPN1 (protein tyrosine phosphatase non-receptor type 1): biochemical pActivity 5.09
- PTPN2 (protein tyrosine phosphatase non-receptor type 2): biochemical pActivity 5.03
